Mondini Dysplasia
Homo sapiens, Enrichr library Rare Diseases AutoRIF Gene Lists

Set type: genes associated with a disease
Resource: https://amp.pharm.mssm.edu/geneshot/

Genes (26):
ABR, ASTL, BOK, CAD, CHD7, COCH, COIL, FBXO32, FGF3, FGFR2, FOXI1, GJB2, GJB3, GJB6, GNB1L, KCNJ10, POU3F4, REN, SACS, SEPTIN5, SLC26A4, SOX10, TBX1, TECTA, UST,
VIP
